# WP_MICRORNA_NETWORK_ASSOCIATED_WITH_CHRONIC_LYMPHOCYTIC_LEUKEMIA

Organism: Homo sapiens
Source: MSigDB 2026.2.Hs, WikiPathways

MicroRNA network associated with chronic lymphocytic leukemia

Members (7):
MIR16-1 ADAMTSL4-AS1 TP53 BCL2 MCL1 MIR15A ZAP70

Exact source: WP4399
